# scavenger receptor binding (GO:0005124)

Organism: Mus musculus
Source: miEAA, GO Annotations indirect mature

microRNAs (1):
- mmu-miR-335-3p
